Phenotype: chemical compound accumulation: decreased (threonate)
Species: Saccharomyces cerevisiae S288C
Database: Saccharomyces Genome Database phenotype annotations
Parent terms: is a chemical compound accumulation: decreased

Genes whose perturbation gives this phenotype (1):
- PEX3 (Pex3p): null, classical genetics, log2 ratio of pex3/WT < −0.2 PMID:41612055
